Organism: Homo sapiens
Source: Harmonizome dataset InterPro Predicted Protein Domain Annotations
Set type: protein domain
Association: protein-protein domain associations by sequence similarity to domain signatures
Measurement: association by computational motif search

Genes (30):
MET, MST1R, PLXNA1, PLXNA2, PLXNA3, PLXNA4, PLXNB1, PLXNB2, PLXNB3, PLXNC1, PLXND1, SEMA3A, SEMA3B, SEMA3C, SEMA3D, SEMA3E, SEMA3F, SEMA3G, SEMA4A, SEMA4C, SEMA4D, SEMA4F, SEMA4G, SEMA5A, SEMA5B,
SEMA6A, SEMA6B, SEMA6C, SEMA6D, SEMA7A

Gene list: Sema domain
Link: https://www.ebi.ac.uk/interpro/entry/IPR001627
